# Neural cells, Melanoma

Organism: Mus musculus
Source: singleCellBase
Tissue: Melanoma

Markers, PMID 31685822 (3):
- Ngfr (nerve growth factor receptor (TNFR superfamily, member 16))
- Nestin
- Tubb3 (tubulin, beta 3 class III)

Markers, PMID 31685822 (2):
- Foxd3 (forkhead box D3)
- L1cam (L1 cell adhesion molecule)

Subtypes: Neural crest cells
Papers: A novel Mouse model demonstrates that oncogenic melanocyte stem cells engender melanoma resembling Human disease
